GO term: zinc export across plasma membrane
Species: Bos taurus
Database: Gene Ontology annotations
Description: The directed movement of zinc ions from a cell, into the extracellular region.
Identifier: GO:0140882
Synonyms: zinc ion export from cell
Parent terms: is a zinc ion transmembrane transport; is a export across plasma membrane
Aspect: biological process
Evidence codes: IEA electronic annotation; ISS sequence or structural similarity

Genes annotated directly (1):
- TMEM163 (transmembrane protein 163): involved in, ISS; IEA
